# SMC1A (structural maintenance of chromosomes 1A) (part 3 of 7)

Organism: Homo sapiens
Source: GTRD 20.06
Method: at least one ChIP-seq meta-cluster of the factor in the promoter, -1000 to +100 bp from the transcription start site

Bound genes, continued:
ENSG00000227710, ENSG00000227766, ENSG00000227775, ENSG00000227790, ENSG00000227799, ENSG00000227803, ENSG00000227838, ENSG00000227907, ENSG00000227919, ENSG00000227946, ENSG00000227959, ENSG00000228007, ENSG00000228043, ENSG00000228044, ENSG00000228056, ENSG00000228065, ENSG00000228144, ENSG00000228175, ENSG00000228201, ENSG00000228236, ENSG00000228265, ENSG00000228274, ENSG00000228288, ENSG00000228293, ENSG00000228323,
ENSG00000228327, ENSG00000228340, ENSG00000228350, ENSG00000228393, ENSG00000228404, ENSG00000228432, ENSG00000228481, ENSG00000228485, ENSG00000228512, ENSG00000228589, ENSG00000228616, ENSG00000228624, ENSG00000228667, ENSG00000228703, ENSG00000228709, ENSG00000228737, ENSG00000228757, ENSG00000228782, ENSG00000228791, ENSG00000228801, ENSG00000228839, ENSG00000228848, ENSG00000228903, ENSG00000228917, ENSG00000228933,
ENSG00000228953, ENSG00000228956, ENSG00000229017, ENSG00000229036, ENSG00000229083, ENSG00000229097, ENSG00000229119, ENSG00000229162, ENSG00000229167, ENSG00000229204, ENSG00000229276, ENSG00000229282, ENSG00000229291, ENSG00000229294, ENSG00000229331, ENSG00000229388, ENSG00000229421, ENSG00000229473, ENSG00000229498, ENSG00000229539, ENSG00000229582, ENSG00000229585, ENSG00000229647, ENSG00000229666, ENSG00000229672,
ENSG00000229694, ENSG00000229766, ENSG00000229862, ENSG00000229922, ENSG00000229931, ENSG00000229947, ENSG00000229979, ENSG00000229989, ENSG00000230021, ENSG00000230051, ENSG00000230084, ENSG00000230091, ENSG00000230104, ENSG00000230140, ENSG00000230157, ENSG00000230165, ENSG00000230185, ENSG00000230201, ENSG00000230295, ENSG00000230313, ENSG00000230337, ENSG00000230385, ENSG00000230400, ENSG00000230438, ENSG00000230501,
ENSG00000230515, ENSG00000230521, ENSG00000230530, ENSG00000230555, ENSG00000230558, ENSG00000230570, ENSG00000230618, ENSG00000230630, ENSG00000230641, ENSG00000230658, ENSG00000230695, ENSG00000230710, ENSG00000230731, ENSG00000230866, ENSG00000230899, ENSG00000230910, ENSG00000230955, ENSG00000230992, ENSG00000231004, ENSG00000231070, ENSG00000231150, ENSG00000231160, ENSG00000231170, ENSG00000231188, ENSG00000231207,
ENSG00000231231, ENSG00000231265, ENSG00000231294, ENSG00000231304, ENSG00000231424, ENSG00000231441, ENSG00000231471, ENSG00000231512, ENSG00000231529, ENSG00000231544, ENSG00000231547, ENSG00000231549, ENSG00000231584, ENSG00000231703, ENSG00000231712, ENSG00000231747, ENSG00000231764, ENSG00000231770, ENSG00000231793, ENSG00000231840, ENSG00000231856, ENSG00000231881, ENSG00000231909, ENSG00000231933, ENSG00000231976,
ENSG00000231991, ENSG00000232022, ENSG00000232046, ENSG00000232065, ENSG00000232098, ENSG00000232104, ENSG00000232117, ENSG00000232118, ENSG00000232202, ENSG00000232208, ENSG00000232298, ENSG00000232350, ENSG00000232412, ENSG00000232480, ENSG00000232503, ENSG00000232504, ENSG00000232518, ENSG00000232599, ENSG00000232696, ENSG00000232698, ENSG00000232725, ENSG00000232743, ENSG00000232756, ENSG00000232788, ENSG00000232848,
ENSG00000232874, ENSG00000232909, ENSG00000232912, ENSG00000232915, ENSG00000232983, ENSG00000233008, ENSG00000233058, ENSG00000233081, ENSG00000233108, ENSG00000233117, ENSG00000233203, ENSG00000233225, ENSG00000233246, ENSG00000233275, ENSG00000233352, ENSG00000233396, ENSG00000233487, ENSG00000233491, ENSG00000233492, ENSG00000233509, ENSG00000233529, ENSG00000233547, ENSG00000233613, ENSG00000233626, ENSG00000233656,
ENSG00000233665, ENSG00000233672, ENSG00000233720, ENSG00000233737, ENSG00000233780, ENSG00000233792, ENSG00000233797, ENSG00000233806, ENSG00000233825, ENSG00000233854, ENSG00000233860, ENSG00000233868, ENSG00000233871, ENSG00000233928, ENSG00000233933, ENSG00000233937, ENSG00000233975, ENSG00000234008, ENSG00000234017, ENSG00000234076, ENSG00000234174, ENSG00000234193, ENSG00000234233, ENSG00000234262, ENSG00000234279,
ENSG00000234336, ENSG00000234350, ENSG00000234383, ENSG00000234494, ENSG00000234496, ENSG00000234502, ENSG00000234569, ENSG00000234571, ENSG00000234627, ENSG00000234636, ENSG00000234678, ENSG00000234688, ENSG00000234690, ENSG00000234695, ENSG00000234699, ENSG00000234717, ENSG00000234771, ENSG00000234784, ENSG00000234928, ENSG00000234961, ENSG00000234967, ENSG00000235013, ENSG00000235021, ENSG00000235035, ENSG00000235044,
ENSG00000235072, ENSG00000235083, ENSG00000235084, ENSG00000235151, ENSG00000235159, ENSG00000235237, ENSG00000235267, ENSG00000235280, ENSG00000235338, ENSG00000235366, ENSG00000235371, ENSG00000235420, ENSG00000235497, ENSG00000235501, ENSG00000235513, ENSG00000235549, ENSG00000235647, ENSG00000235665, ENSG00000235734, ENSG00000235790, ENSG00000235857, ENSG00000235910, ENSG00000235911, ENSG00000235924, ENSG00000235944,
ENSG00000235988, ENSG00000236008, ENSG00000236021, ENSG00000236107, ENSG00000236153, ENSG00000236200, ENSG00000236255, ENSG00000236269, ENSG00000236307, ENSG00000236333, ENSG00000236347, ENSG00000236349, ENSG00000236352, ENSG00000236405, ENSG00000236445, ENSG00000236491, ENSG00000236504, ENSG00000236514, ENSG00000236519, ENSG00000236527, ENSG00000236569, ENSG00000236591, ENSG00000236617, ENSG00000236643, ENSG00000236658,
ENSG00000236677, ENSG00000236711, ENSG00000236751, ENSG00000236773, ENSG00000236790, ENSG00000236816, ENSG00000236939, ENSG00000236993, ENSG00000237004, ENSG00000237021, ENSG00000237073, ENSG00000237074, ENSG00000237092, ENSG00000237107, ENSG00000237126, ENSG00000237158, ENSG00000237166, ENSG00000237193, ENSG00000237265, ENSG00000237274, ENSG00000237298, ENSG00000237301, ENSG00000237352, ENSG00000237380, ENSG00000237453,
ENSG00000237493, ENSG00000237499, ENSG00000237517, ENSG00000237557, ENSG00000237637, ENSG00000237753, ENSG00000237775, ENSG00000237797, ENSG00000237854, ENSG00000237863, ENSG00000237864, ENSG00000237879, ENSG00000237892, ENSG00000237945, ENSG00000237980, ENSG00000238045, ENSG00000238058, ENSG00000238063, ENSG00000238094, ENSG00000238132, ENSG00000238143, ENSG00000238164, ENSG00000238166, ENSG00000238221, ENSG00000238266,
ENSG00000238279, ENSG00000238287, ENSG00000238290, ENSG00000238344, ENSG00000239332, ENSG00000239445, ENSG00000239523, ENSG00000239539, ENSG00000239569, ENSG00000239828, ENSG00000239899, ENSG00000239911, ENSG00000239926, ENSG00000239944, ENSG00000239969, ENSG00000239985, ENSG00000240006, ENSG00000240063, ENSG00000240216, ENSG00000240338, ENSG00000240429, ENSG00000240524, ENSG00000240667, ENSG00000240774, ENSG00000240790,
ENSG00000240875, ENSG00000241146, ENSG00000241228, ENSG00000241456, ENSG00000241721, ENSG00000241859, ENSG00000241907, ENSG00000241985, ENSG00000241990, ENSG00000242073, ENSG00000242136, ENSG00000242242, ENSG00000242262, ENSG00000242387, ENSG00000242444, ENSG00000242507, ENSG00000242736, ENSG00000242759, ENSG00000242770, ENSG00000242791, ENSG00000242849, ENSG00000243024, ENSG00000243193, ENSG00000243243, ENSG00000243280,
ENSG00000243295, ENSG00000243300, ENSG00000243440, ENSG00000243479, ENSG00000243491, ENSG00000243501, ENSG00000243680, ENSG00000243766, ENSG00000243802, ENSG00000244036, ENSG00000244153, ENSG00000244167, ENSG00000244283, ENSG00000244301, ENSG00000244310, ENSG00000244422, ENSG00000244479, ENSG00000244480, ENSG00000244513, ENSG00000244541, ENSG00000244560, ENSG00000244561, ENSG00000244573, ENSG00000244619, ENSG00000244627,
ENSG00000244649, ENSG00000244668, ENSG00000244879, ENSG00000245059, ENSG00000245281, ENSG00000245322, ENSG00000245330, ENSG00000245526, ENSG00000245552, ENSG00000245694, ENSG00000245750, ENSG00000245768, ENSG00000245904, ENSG00000245910, ENSG00000245958, ENSG00000246100, ENSG00000246115, ENSG00000246250, ENSG00000246263, ENSG00000246323, ENSG00000246334, ENSG00000246560, ENSG00000246889, ENSG00000247199, ENSG00000247317,
ENSG00000247324, ENSG00000247570, ENSG00000247699, ENSG00000247735, ENSG00000248092, ENSG00000248101, ENSG00000248121, ENSG00000248161, ENSG00000248231, ENSG00000248235, ENSG00000248249, ENSG00000248275, ENSG00000248281, ENSG00000248444, ENSG00000248503, ENSG00000248538, ENSG00000248587, ENSG00000248626, ENSG00000248652, ENSG00000248682, ENSG00000248727, ENSG00000248795, ENSG00000248807, ENSG00000248821, ENSG00000248846,
ENSG00000248884, ENSG00000248926, ENSG00000248969, ENSG00000248993, ENSG00000248996, ENSG00000249069, ENSG00000249085, ENSG00000249096, ENSG00000249112, ENSG00000249141, ENSG00000249189, ENSG00000249216, ENSG00000249226, ENSG00000249240, ENSG00000249249, ENSG00000249266, ENSG00000249319, ENSG00000249330, ENSG00000249359, ENSG00000249372, ENSG00000249421, ENSG00000249494, ENSG00000249540, ENSG00000249599, ENSG00000249623,
ENSG00000249650, ENSG00000249673, ENSG00000249679, ENSG00000249738, ENSG00000249740, ENSG00000249746, ENSG00000249755, ENSG00000249776, ENSG00000249829, ENSG00000249834, ENSG00000249881, ENSG00000249898, ENSG00000249996, ENSG00000250027, ENSG00000250039, ENSG00000250061, ENSG00000250091, ENSG00000250099, ENSG00000250115, ENSG00000250159, ENSG00000250195, ENSG00000250222, ENSG00000250243, ENSG00000250247, ENSG00000250264,
ENSG00000250299, ENSG00000250343, ENSG00000250362, ENSG00000250400, ENSG00000250508, ENSG00000250519, ENSG00000250562, ENSG00000250564, ENSG00000250573, ENSG00000250600, ENSG00000250602, ENSG00000250622, ENSG00000250634, ENSG00000250644, ENSG00000250666, ENSG00000250692, ENSG00000250705, ENSG00000250762, ENSG00000250770, ENSG00000250906, ENSG00000250910, ENSG00000250913, ENSG00000250914, ENSG00000250929, ENSG00000250938,
ENSG00000251003, ENSG00000251011, ENSG00000251015, ENSG00000251079, ENSG00000251118, ENSG00000251131, ENSG00000251151, ENSG00000251161, ENSG00000251182, ENSG00000251235, ENSG00000251279, ENSG00000251298, ENSG00000251317, ENSG00000251357, ENSG00000251396, ENSG00000251431, ENSG00000251435, ENSG00000251450, ENSG00000251461, ENSG00000251484, ENSG00000251504, ENSG00000251508, ENSG00000251516, ENSG00000251537, ENSG00000251550,
ENSG00000251569, ENSG00000251583, ENSG00000251604, ENSG00000251680, ENSG00000251802, ENSG00000251844, ENSG00000252211, ENSG00000252284, ENSG00000252296, ENSG00000252839, ENSG00000252850, ENSG00000253111, ENSG00000253125, ENSG00000253133, ENSG00000253172, ENSG00000253173, ENSG00000253186, ENSG00000253227, ENSG00000253234, ENSG00000253266, ENSG00000253290, ENSG00000253320, ENSG00000253326, ENSG00000253330, ENSG00000253395,
ENSG00000253410, ENSG00000253445, ENSG00000253477, ENSG00000253535, ENSG00000253543, ENSG00000253549, ENSG00000253552, ENSG00000253553, ENSG00000253582, ENSG00000253603, ENSG00000253605, ENSG00000253618, ENSG00000253633, ENSG00000253669, ENSG00000253677, ENSG00000253695, ENSG00000253702, ENSG00000253720, ENSG00000253771, ENSG00000253798, ENSG00000253819, ENSG00000253821, ENSG00000253852, ENSG00000253865, ENSG00000253882,
ENSG00000253884, ENSG00000253917, ENSG00000253919, ENSG00000253966, ENSG00000253981, ENSG00000254010, ENSG00000254027, ENSG00000254042, ENSG00000254111, ENSG00000254114, ENSG00000254192, ENSG00000254198, ENSG00000254233, ENSG00000254244, ENSG00000254271, ENSG00000254279, ENSG00000254286, ENSG00000254333, ENSG00000254348, ENSG00000254363, ENSG00000254456, ENSG00000254483, ENSG00000254537, ENSG00000254552, ENSG00000254554,
ENSG00000254610, ENSG00000254635, ENSG00000254638, ENSG00000254670, ENSG00000254678, ENSG00000254692, ENSG00000254699, ENSG00000254732, ENSG00000254779, ENSG00000254791, ENSG00000254842, ENSG00000254854, ENSG00000254860, ENSG00000254887, ENSG00000254893, ENSG00000254906, ENSG00000254929, ENSG00000254935, ENSG00000254973, ENSG00000254979, ENSG00000255045, ENSG00000255052, ENSG00000255054, ENSG00000255057, ENSG00000255093,
ENSG00000255104, ENSG00000255121, ENSG00000255136, ENSG00000255144, ENSG00000255145, ENSG00000255159, ENSG00000255198, ENSG00000255234, ENSG00000255236, ENSG00000255254, ENSG00000255267, ENSG00000255270, ENSG00000255292, ENSG00000255326, ENSG00000255329, ENSG00000255330, ENSG00000255370, ENSG00000255400, ENSG00000255401, ENSG00000255427, ENSG00000255432, ENSG00000255439, ENSG00000255443, ENSG00000255502, ENSG00000255507,
ENSG00000255508, ENSG00000255513, ENSG00000255517, ENSG00000255518, ENSG00000255533, ENSG00000255539, ENSG00000255568, ENSG00000255606, ENSG00000255641, ENSG00000255672, ENSG00000255700, ENSG00000255710, ENSG00000255760, ENSG00000255790, ENSG00000255819, ENSG00000255835, ENSG00000255864, ENSG00000255872, ENSG00000255900, ENSG00000255921, ENSG00000255966, ENSG00000255968, ENSG00000255992, ENSG00000256007, ENSG00000256028,
ENSG00000256035, ENSG00000256044, ENSG00000256073, ENSG00000256083, ENSG00000256100, ENSG00000256128, ENSG00000256164, ENSG00000256196, ENSG00000256206, ENSG00000256248, ENSG00000256372, ENSG00000256377, ENSG00000256378, ENSG00000256379, ENSG00000256385, ENSG00000256500, ENSG00000256514, ENSG00000256540, ENSG00000256594, ENSG00000256632, ENSG00000256646, ENSG00000256742, ENSG00000256825, ENSG00000256826, ENSG00000256843,
ENSG00000256861, ENSG00000256948, ENSG00000256950, ENSG00000256966, ENSG00000256975, ENSG00000256982, ENSG00000256984, ENSG00000257052, ENSG00000257129, ENSG00000257135, ENSG00000257155, ENSG00000257221, ENSG00000257252, ENSG00000257254, ENSG00000257303, ENSG00000257327, ENSG00000257336, ENSG00000257379, ENSG00000257433, ENSG00000257464, ENSG00000257488, ENSG00000257489, ENSG00000257497, ENSG00000257531, ENSG00000257569,
ENSG00000257622, ENSG00000257649, ENSG00000257681, ENSG00000257718, ENSG00000257767, ENSG00000257800, ENSG00000257808, ENSG00000257818, ENSG00000257830, ENSG00000257839, ENSG00000257878, ENSG00000257921, ENSG00000257954, ENSG00000258011, ENSG00000258017, ENSG00000258018, ENSG00000258048, ENSG00000258082, ENSG00000258101, ENSG00000258186, ENSG00000258230, ENSG00000258253, ENSG00000258256, ENSG00000258285, ENSG00000258311,
ENSG00000258325, ENSG00000258384, ENSG00000258402, ENSG00000258404, ENSG00000258446, ENSG00000258457, ENSG00000258465, ENSG00000258466, ENSG00000258469, ENSG00000258503, ENSG00000258539, ENSG00000258568, ENSG00000258569, ENSG00000258570, ENSG00000258591, ENSG00000258595, ENSG00000258620, ENSG00000258623, ENSG00000258633, ENSG00000258636, ENSG00000258653, ENSG00000258655, ENSG00000258658, ENSG00000258665, ENSG00000258668,
ENSG00000258674, ENSG00000258689, ENSG00000258691, ENSG00000258704, ENSG00000258728, ENSG00000258748, ENSG00000258754, ENSG00000258777, ENSG00000258790, ENSG00000258793, ENSG00000258881, ENSG00000258897, ENSG00000258924, ENSG00000258941, ENSG00000258957, ENSG00000258971, ENSG00000258989, ENSG00000258999, ENSG00000259003, ENSG00000259054, ENSG00000259059, ENSG00000259060, ENSG00000259066, ENSG00000259068, ENSG00000259080,
ENSG00000259088, ENSG00000259115, ENSG00000259130, ENSG00000259132, ENSG00000259164, ENSG00000259171, ENSG00000259215, ENSG00000259235, ENSG00000259242, ENSG00000259251, ENSG00000259265, ENSG00000259275, ENSG00000259279, ENSG00000259288, ENSG00000259319, ENSG00000259320, ENSG00000259337, ENSG00000259338, ENSG00000259347, ENSG00000259349, ENSG00000259354, ENSG00000259372, ENSG00000259375, ENSG00000259380, ENSG00000259409,
ENSG00000259424, ENSG00000259461, ENSG00000259467, ENSG00000259474, ENSG00000259475, ENSG00000259477, ENSG00000259496, ENSG00000259521, ENSG00000259522, ENSG00000259564, ENSG00000259577, ENSG00000259580, ENSG00000259595, ENSG00000259630, ENSG00000259641, ENSG00000259642, ENSG00000259669, ENSG00000259677, ENSG00000259685, ENSG00000259687, ENSG00000259712, ENSG00000259717, ENSG00000259747, ENSG00000259753, ENSG00000259755,
ENSG00000259826, ENSG00000259827, ENSG00000259843, ENSG00000259863, ENSG00000259867, ENSG00000259943, ENSG00000259953, ENSG00000260018, ENSG00000260031, ENSG00000260057, ENSG00000260081, ENSG00000260093, ENSG00000260103, ENSG00000260148, ENSG00000260156, ENSG00000260170, ENSG00000260173, ENSG00000260209, ENSG00000260213, ENSG00000260219, ENSG00000260233, ENSG00000260239, ENSG00000260249, ENSG00000260274, ENSG00000260281,
ENSG00000260282, ENSG00000260338, ENSG00000260342, ENSG00000260350, ENSG00000260404, ENSG00000260411, ENSG00000260420, ENSG00000260430, ENSG00000260441, ENSG00000260443, ENSG00000260450, ENSG00000260455, ENSG00000260475, ENSG00000260479, ENSG00000260493, ENSG00000260498, ENSG00000260519, ENSG00000260526, ENSG00000260565, ENSG00000260572, ENSG00000260608, ENSG00000260624, ENSG00000260641, ENSG00000260650, ENSG00000260657,
ENSG00000260664, ENSG00000260669, ENSG00000260714, ENSG00000260729, ENSG00000260735, ENSG00000260742, ENSG00000260774, ENSG00000260778, ENSG00000260806, ENSG00000260848, ENSG00000260861, ENSG00000260899, ENSG00000260908, ENSG00000260910, ENSG00000260923, ENSG00000260927, ENSG00000260944, ENSG00000260990, ENSG00000260992, ENSG00000261029, ENSG00000261067, ENSG00000261071, ENSG00000261202, ENSG00000261220, ENSG00000261235,
ENSG00000261242, ENSG00000261299, ENSG00000261348, ENSG00000261416, ENSG00000261420, ENSG00000261423, ENSG00000261427, ENSG00000261431, ENSG00000261459, ENSG00000261471, ENSG00000261485, ENSG00000261514, ENSG00000261522, ENSG00000261553, ENSG00000261606, ENSG00000261635, ENSG00000261717, ENSG00000261804, ENSG00000261832, ENSG00000261884, ENSG00000261886, ENSG00000262001, ENSG00000262097, ENSG00000262099, ENSG00000262302,
ENSG00000262304, ENSG00000262352, ENSG00000262481, ENSG00000262560, ENSG00000262587, ENSG00000262633, ENSG00000262651, ENSG00000262660, ENSG00000262681, ENSG00000262691, ENSG00000262703, ENSG00000262708, ENSG00000262879, ENSG00000263020, ENSG00000263096, ENSG00000263125, ENSG00000263146, ENSG00000263212, ENSG00000263237, ENSG00000263293, ENSG00000263307, ENSG00000263370, ENSG00000263482, ENSG00000263627, ENSG00000263682,
ENSG00000263809, ENSG00000263884, ENSG00000263917, ENSG00000263934, ENSG00000263963, ENSG00000264057, ENSG00000264058, ENSG00000264070, ENSG00000264093, ENSG00000264138, ENSG00000264148, ENSG00000264187, ENSG00000264246, ENSG00000264289, ENSG00000264300, ENSG00000264443, ENSG00000264488, ENSG00000264538, ENSG00000264545, ENSG00000264589, ENSG00000264736, ENSG00000264772, ENSG00000264775, ENSG00000264813, ENSG00000264845,
ENSG00000264860, ENSG00000264920, ENSG00000264970, ENSG00000265008, ENSG00000265028, ENSG00000265179, ENSG00000265257, ENSG00000265342, ENSG00000265428, ENSG00000265451, ENSG00000265469, ENSG00000265888, ENSG00000265907, ENSG00000266036, ENSG00000266149, ENSG00000266202, ENSG00000266256, ENSG00000266302, ENSG00000266304, ENSG00000266441, ENSG00000266527, ENSG00000266844, ENSG00000266865, ENSG00000266904, ENSG00000266913,
ENSG00000266955, ENSG00000266969, ENSG00000267001, ENSG00000267002, ENSG00000267022, ENSG00000267036, ENSG00000267059, ENSG00000267110, ENSG00000267121, ENSG00000267140, ENSG00000267144, ENSG00000267147, ENSG00000267168, ENSG00000267174, ENSG00000267179, ENSG00000267228, ENSG00000267239, ENSG00000267261, ENSG00000267265, ENSG00000267278, ENSG00000267280, ENSG00000267282, ENSG00000267299, ENSG00000267312, ENSG00000267321,
ENSG00000267322, ENSG00000267325, ENSG00000267333, ENSG00000267334, ENSG00000267335, ENSG00000267340, ENSG00000267385, ENSG00000267395, ENSG00000267396, ENSG00000267416, ENSG00000267422, ENSG00000267446, ENSG00000267452, ENSG00000267471, ENSG00000267475, ENSG00000267477, ENSG00000267484, ENSG00000267506, ENSG00000267519, ENSG00000267533, ENSG00000267552, ENSG00000267582, ENSG00000267591, ENSG00000267595, ENSG00000267598,
ENSG00000267604, ENSG00000267618, ENSG00000267654, ENSG00000267658, ENSG00000267676, ENSG00000267699, ENSG00000267737, ENSG00000267740, ENSG00000267750, ENSG00000267751, ENSG00000267760, ENSG00000267764, ENSG00000267852, ENSG00000267858, ENSG00000267881, ENSG00000267905, ENSG00000267980, ENSG00000267986, ENSG00000267990, ENSG00000268061, ENSG00000268107, ENSG00000268133, ENSG00000268163, ENSG00000268173, ENSG00000268186,
ENSG00000268230, ENSG00000268266, ENSG00000268267, ENSG00000268364, ENSG00000268510, ENSG00000268581, ENSG00000268643, ENSG00000268711, ENSG00000268729, ENSG00000268744, ENSG00000268750, ENSG00000268758, ENSG00000268784, ENSG00000268790, ENSG00000268804, ENSG00000268849, ENSG00000268858, ENSG00000268870, ENSG00000268889, ENSG00000269019, ENSG00000269026, ENSG00000269054, ENSG00000269139, ENSG00000269145, ENSG00000269181,
ENSG00000269242, ENSG00000269243, ENSG00000269303, ENSG00000269388, ENSG00000269403, ENSG00000269473, ENSG00000269476, ENSG00000269514, ENSG00000269533, ENSG00000269546, ENSG00000269588, ENSG00000269590, ENSG00000269646, ENSG00000269711, ENSG00000269721, ENSG00000269741, ENSG00000269761, ENSG00000269811, ENSG00000269921, ENSG00000269954, ENSG00000269961, ENSG00000269968, ENSG00000270024, ENSG00000270069, ENSG00000270149,
ENSG00000270177, ENSG00000270269, ENSG00000270299, ENSG00000270316, ENSG00000270330, ENSG00000270332, ENSG00000270344, ENSG00000270419, ENSG00000270435, ENSG00000270504, ENSG00000270513, ENSG00000270549, ENSG00000270562, ENSG00000270604, ENSG00000270607, ENSG00000270611, ENSG00000270623, ENSG00000270673, ENSG00000270761, ENSG00000270775, ENSG00000270808, ENSG00000270811, ENSG00000270868, ENSG00000270876, ENSG00000270889,
ENSG00000270919, ENSG00000270977, ENSG00000270982, ENSG00000271002, ENSG00000271040, ENSG00000271048, ENSG00000271086, ENSG00000271099, ENSG00000271119, ENSG00000271129, ENSG00000271137, ENSG00000271190, ENSG00000271192, ENSG00000271216, ENSG00000271253, ENSG00000271298, ENSG00000271302, ENSG00000271335, ENSG00000271361, ENSG00000271380, ENSG00000271423, ENSG00000271430, ENSG00000271443, ENSG00000271495, ENSG00000271500,
ENSG00000271536, ENSG00000271538, ENSG00000271680, ENSG00000271697, ENSG00000271714, ENSG00000271727, ENSG00000271741, ENSG00000271849, ENSG00000271853, ENSG00000271855, ENSG00000271857, ENSG00000271874, ENSG00000271888, ENSG00000271918, ENSG00000271919, ENSG00000271938, ENSG00000271949, ENSG00000271980, ENSG00000272053, ENSG00000272057, ENSG00000272081, ENSG00000272086, ENSG00000272145, ENSG00000272146, ENSG00000272162,
ENSG00000272172, ENSG00000272192, ENSG00000272205, ENSG00000272250, ENSG00000272259, ENSG00000272269, ENSG00000272273, ENSG00000272274, ENSG00000272277, ENSG00000272282, ENSG00000272297, ENSG00000272384, ENSG00000272410, ENSG00000272438, ENSG00000272446, ENSG00000272459, ENSG00000272502, ENSG00000272523, ENSG00000272525, ENSG00000272562, ENSG00000272617, ENSG00000272645, ENSG00000272647, ENSG00000272657, ENSG00000272662,
ENSG00000272663, ENSG00000272677, ENSG00000272692, ENSG00000272693, ENSG00000272710, ENSG00000272721, ENSG00000272724, ENSG00000272734, ENSG00000272741, ENSG00000272752, ENSG00000272762, ENSG00000272772, ENSG00000272869, ENSG00000272888, ENSG00000272894, ENSG00000272896, ENSG00000272916, ENSG00000272921, ENSG00000272931, ENSG00000272933, ENSG00000272967, ENSG00000272969, ENSG00000272980, ENSG00000272994, ENSG00000273004,
ENSG00000273015, ENSG00000273025, ENSG00000273049, ENSG00000273084, ENSG00000273106, ENSG00000273129, ENSG00000273137, ENSG00000273154, ENSG00000273155, ENSG00000273167, ENSG00000273179, ENSG00000273184, ENSG00000273189, ENSG00000273217, ENSG00000273249, ENSG00000273269, ENSG00000273272, ENSG00000273297, ENSG00000273299, ENSG00000273331, ENSG00000273340, ENSG00000273341, ENSG00000273345, ENSG00000273373, ENSG00000273432,
ENSG00000273472, ENSG00000273536, ENSG00000273537, ENSG00000273654, ENSG00000273674, ENSG00000273724, ENSG00000273734, ENSG00000273750, ENSG00000273784, ENSG00000273812, ENSG00000274154, ENSG00000274173, ENSG00000274259, ENSG00000274269, ENSG00000274293, ENSG00000274322, ENSG00000274381, ENSG00000274396, ENSG00000274430, ENSG00000274500, ENSG00000274547, ENSG00000274562, ENSG00000274579, ENSG00000274605, ENSG00000274717,
ENSG00000274721, ENSG00000274740, ENSG00000274760, ENSG00000274775, ENSG00000274798, ENSG00000274823, ENSG00000274827, ENSG00000274835, ENSG00000274855, ENSG00000274864, ENSG00000274874, ENSG00000274892, ENSG00000274915, ENSG00000274922, ENSG00000275130, ENSG00000275157, ENSG00000275198, ENSG00000275294, ENSG00000275372, ENSG00000275386, ENSG00000275406, ENSG00000275414, ENSG00000275559, ENSG00000275613, ENSG00000275630,
ENSG00000275645, ENSG00000275646, ENSG00000275693, ENSG00000275944, ENSG00000276087, ENSG00000276089, ENSG00000276116, ENSG00000276185, ENSG00000276206, ENSG00000276210, ENSG00000276302, ENSG00000276309, ENSG00000276386, ENSG00000276388, ENSG00000276397, ENSG00000276412, ENSG00000276528, ENSG00000276609, ENSG00000276678, ENSG00000276685, ENSG00000276690, ENSG00000276718, ENSG00000276771, ENSG00000276784, ENSG00000276805,
ENSG00000276892, ENSG00000277040, ENSG00000277072, ENSG00000277103, ENSG00000277108, ENSG00000277112, ENSG00000277143, ENSG00000277324, ENSG00000277427, ENSG00000277444, ENSG00000277460, ENSG00000277465, ENSG00000277466, ENSG00000277502, ENSG00000277509, ENSG00000277511, ENSG00000277599, ENSG00000277602, ENSG00000277653, ENSG00000277694, ENSG00000277718, ENSG00000277737, ENSG00000277782, ENSG00000277828, ENSG00000277830
